ATP1B1 (Homo sapiens): relations recorded in MSigDB transcription factor motif sets

ATP1B1 has its expression controlled by BACH1; ESRRA; FOXM1; HNF4A; JUN; LEF1; LMO2; MAFG; MYOD1; MYOG; NFE2L1; NFE2L2; NR1H4; POU1F1; POU2F1; RELA; RXRB; SF1; SP1; TCF3; TFDP1.